MAFB (MAF bZIP transcription factor B)
Homo sapiens, ChEA3, ReMap ChIP-seq library

Content: genes near the strongest ChIP-seq peaks of the factor, merged over experiments

Putative targets (1454):
MT-TG MT-ND3 MT-CO3 MT-ATP6 MT-ATP8 MT-TK MT-TR MT-ND4L MT-CO2 MT-TD MT-TS1 MT-ND4 MT-CO1 MT-TY MT-TC MT-TN MT-TA MT-TW MT-ND2 MT-TM MT-TQ MT-TI MT-ND1 MT-TL1 MT-TH
MT-TS2 MT-TL2 MT-ND5 MT-RNR2 MT-TV H2AC4 MT-ND6 MT-TE MT-CYB H3C2 MT-RNR1 H2BC3 MT-TF MT-TT MT-TP H3C3 H4C2 H4C1 VEZT FGD6 H3C1 H1-2 H1-1 TENT5B IRF2BP2
LINC00184 MALAT1 RAB30 RAB30-DT H2BC8 H2AC8 DEPP1 ACTN4 SAE1 ZC3H4 TRNP1 H4C5 DSP H2BC7 H2AC7 LINC01132 H3C4 H3C6 ZNF22 PER2 DUSP1 ZNF22-AS1 RNU6-608P PCBP1 PCBP1-AS1
H4C4 NAV2-AS3 ITPRIP RNU6-494P FOS DDIT4 SPAG9 CACYBP DDIT4-AS1 RNU6-307P BTG2-DT BTG2 UTP25 RFX3 ZKSCAN1 RFX3-DT AEN LINC01353 STK40 H1-3 IRF6 IL6R-AS1 LINC01629 NBEAL2 MIR5188
RN7SL470P IL6R RNU1-133P H4C6 SNORA70E MIR7-2 UBC C2CD4A DAPK1-IT1 ITGB1-DT PPM1L MAP1LC3B FBXO31 ST3GAL5 ST3GAL5-AS1 KRT6A MLXIP GCH1 CCDC12 ESYT1 ZC3H10 RNU4-84P H4C7 PER1 MIR5699
RASD1 ZFP36 TENT5C PMFBP1 RPL41 MIR1179 MIR4530 GRB2 RN7SL826P GPR19 H3C7 MIR3678 EGOT EZR OLMALINC EZR-AS1 H2BC9 LINC00365 LINC01816 RNU5B-1 ZNF608 PARP16 CFAP276 ELAPOR1 SCGN
LINC01348 ATP1B1 RN7SKP253 LINC01094 PLEKHG2 KLF6 TMOD1 CDKN1B LINC02901 MIR7850 DIP2C-AS1 RNU5A-1 RN7SKP16 MIR6883 SLIT1-AS1 ISG20 CALM1 VAMP2 LINC01586 ZNHIT2 LINC01220 CCNL1 RFFL ZNF516 CLIP4
TM7SF2 MIR4505 ZNF516-DT MNT ST14 MIR4729 MRPL49 RAI1-AS1 FAU RNU6-927P CDK16 MIR3161 NQO2 MIR3935 KRT14 LINC01011 MAP2 GADD45A RAB10 RNU6-938P ITPKC BICRAL CHIT1 RNY3P14 COQ8B
NKIRAS2 IRF2BPL TBCC MBD2 H3C8 H2BC10 SNORD63B SCARNA2 H2AJ H4C16 SNORD63 LINC02288 H2BC6 ETF1 OXSR1 SCD MRPS14 MIR205HG ZNF750 VEGFA MAP3K8 RN7SL592P CNIH2 BCLAF1 CFAP58-DT
DCAF11 CFAP58 DNAJB1 NRL MIR639 MAST4-AS1 KLF9 PRMT2 SURF1 SURF2 FBXO30 PLK2 YIF1A RNU7-1 ABALON SNORD118 MIR3605 CD93 MED9 C12orf57 NABP1 SNORA37 JUN ARRDC3-AS1 RPA3
H4C8 BAZ2A PPRC1 TXNIP APOLD1 GLS PTPN3 YWHAG RNU4-2 PTPN6 MIR205 LSM10 SNORD59A ATP5F1B GASAL1 RNU6-195P RNU6-604P JUN-DT SNAP25 ARRDC3 RNU4-1 KCNMA1-AS3 H2BC5 SCYL1 PLD1
ATF1 CEP295NL HNRNPL TMEM151A TMEM53 CHMP5 ARMH1 BAG1 DHRS12 MIR3175 MIR4290 LASP1 BTBD19 SNORD36C LINC02408 LRP11 SNORD36A PPOX DYNLT4 VPS13C SNORD36B SIM1 TMEM87A CHD2 YPEL2
RAB1B SMCR5 TMEM107 GANC H3C11 SNORD24 NPTN ARRDC1-AS1 EHMT1 H4C13 ABHD15-AS1 F11R LINC01567 EGR1 ANKRD40 RNU6-201P DSG2 RNU6-487P MIR6751 WDR74 RNU2-2 ATP13A3 MIR3925 USP11 RN7SL356P
H1-4 RNU6-250P RPL38 UBE2M INE1 MZF1-AS1 RNU6-588P OXGR1 MIR3921 RPL7A MAPK1IP1L H1-5 IRS1 ATP13A3-DT NR4A2 MED22 KRT6C HSP90AB1 PCARE KCNAB1-AS1 RNU2-34P DNAJC7 MIR4439 CHMP2A EPHX1
RFX1 NOD1 TBC1D2B CLIP1 RNU6-942P PERP ASPH TMCC3 SH2D7 ATG101 SNORA24B MIR4470 RNA5SP429 TOM1L1 LINC01927 KRT9 OGDH LRRN4CL MIR1200 BCL2L1 SLC25A34 SYT7 FAM168B USP21 PCK2
MYL6B KL HM13-AS1 H2AC16 TMEM18 SURF4 TMEM72-AS1 MIR6807 SDCBP2 PLK3 RNY4P34 LINC00683 CCDC6 SDCBP2-AS1 STKLD1 STX5 TRIM28 NEK1 CLCN3 UBE2H KLHL38 B4GALT3 DLEU1-AS1 RN7SL121P RN7SL328P
SCARB2 RNA5SP146 RN7SKP273 NXT1 KAT2B TMEM167B LINC01431 LINC02313 RN7SL525P RASSF4 FAM47E CDH1 CACNA1A RN7SL706P MIR7-3HG ARL4D HM13 CYSTM1 JUP LINC01004 TSPYL1 KRT16 RN7SL75P CAPZB MSL1
HIP1R HMGCR KANSL1L RN7SL346P RN7SKP122 GNA13 MYO1B TUBB1 RNU6-903P MIR1827 KCTD20 KMT2E PXT1 PLEKHM2 KMT2E-AS1 C12orf75 RASSF5 CPEB4 COG1 ELMO1-AS1 RIMBP2 INVS RNY4P36 ERP44 MIR7845
MAP2K5 RALGDS PDCD4 SQOR PPP4R1-AS1 PPP4R1 RNU6-1137P NEAT1 ATN1 GNG3 MIR7-3 ATG7 PSMD6 NORAD KLHDC8A RNA5SP44 UFC1 PDCD4-AS1 L2HGDH LARP1 CHRAC1 GSK3B RUVBL1-AS1 BFSP1 DMAC2L
HSPB9 TP53I13 KAT2A RNU4-27P SYVN1 RPRD2 LDLRAP1 EPC1 KLF7 PHAF1 BSCL2 WIPI1 RHOF FOSB SNORD22 RNU2-37P DSTN GZF1 RPL23 NOLC1 GYG1 MIR5191 TBL2 ARRDC1 RN7SL803P
SNORD30 ELL2 WDFY3-AS2 HSPA9 RNU6-118P NUAK2 LINC00974 LINC01089 SEC24D SERPINB6 RNU7-107P RNU6-997P NR1D1 NXF1 PSMA3 ZNF644 SETD1B RNU4ATAC MEIS1-AS2 SNORD28 MED29 WDFY3 CP APPL2 RAB1A
CNGA1 UBXN1 SNORD27 CTBS PAF1 PDLIM1 MAFF TM2D2 ADAM9 SNORD26 PDLIM5 RNU5E-6P CSTPP1 SCOC SNORD25 SNORA21 SNHG1 RNU6-470P SLC3A2 PXN LBHD1 NFX1 ABHD15 LINC00910 MIR7854
NUMBL RNU6-1306P JARID2-AS1 OR7E47P KRT17 MXRA7 SYNPO2 RNU4-47P RNU6-535P PA2G4 PTK2 ABI1 DOHH CERK HOOK1 LINC00899 LDLR MACF1 UQCC3 IRF2 SND1 PDK4 ZBTB45 ATP1A1 EMC9
SESN1 SLC35B1 TSPAN2 KATNIP CEP57L1 PXN-AS1 MTSS2 ATP5F1E SERPINB5 RPLP0 RNU6-384P GTF3C1 RN7SL798P PSME2 BZW1 RNU11 STX1A FITM1 PSME1 TMEM82 IQCH-AS1 RNF31 ANAPC15 MIR7703 RNU2-4P
WEE1 LMO1 PRKAB1 KLHDC4 RN7SL698P STAT1 IKBKE-AS1 SRSF3 MIR21 RPL7 RDH10 C1orf74 CNBP CNNM3 GIPC2 KLC2 PRICKLE2-AS3 QTMAN FAM53B-AS1 LINC02265 ZNF579 RNU1-96P DNAJB4 FUBP1 ANKRD23
MIR6510 C15orf61 LUC7L3 SEPTIN10 SOWAHC TFAP2A LURAP1L-AS1 JARID2 LINC00880 ANKRD39 REC8 RNA5SP40 KIF3B SIPA1L2 SARS1 MYD88 SNORA21B MIR4669 MIR583 COX14 TAF12-DT TM4SF1-AS1 TM4SF1 SEMA4B NOCT
TECR MIR548V LINC01942 RNU6-524P NPC1 TAF12 DHX58 PRR34-AS1 PFN2 MIRLET7BHG MYOSLID MIR557 ACLY PRMT2IP PRR34 IPO4 LINC01730 UBE3C SLC2A1 SLC2A1-DT ODAD4 SNORA57 CSKMT ICA1 PCIF1
RNU6-993P C1orf116 C11orf98 POLI PRKAG2 S100A10 ME3 MRPS23 MIDN FYB2 BLNK PRKAG2-AS1 MRAP2 LAMTOR1 LARS2-AS1 CNNM3-DT ARHGEF37 ZP4 KRT15 SSBP2 INTS5 MRPL48 SGMS2 CSNK1A1 FZR1
MIR4284 TULP3P1 RNA5SP383 IRF9 RNU6-450P TMX1 ZNRF2 ABCA15P EXTL3-AS1 RN7SL265P PSMD6-AS1 FOXP4-AS1 FOXP4 RUFY3 GRHL3 NKIRAS1 RNA5SP127 TBKBP1 RNU6-784P GANAB SEC14L5 PFKFB2 ALCAM C14orf93 SMAD1-AS2
XPR1 MIDEAS LINC00970 FEM1B ERCC1 RN7SL850P RPS16 ECH1 RNU6-520P SNX29 PIK3C2A SSTR2 NUCB2 LINC01554 SLC6A6 NR1D2 LINC01727 NPIPB2 SIRT4 ACAA1 SIRT7 PSMB5 TNFRSF21 IRF1 CD248
DUSP6 FOXK1 LCA5 BICDL3P GLRA1 SUPT5H NDEL1 CRYM LINC01686 LINC01484 HFE CLCN4 ZC2HC1C TM9SF1 MYL6 CSRNP3 SYNJ2-IT1 SOX9 LRRC4 CTSZ MIR190B LAX1 KRT19 TPM3 RINL
TRAPPC9 FOLR3 CACNA1D LINC01802 DYNC1H1 CATSPERH CDS2 VPS51 NAXD PCNA RPL26 ZNF335 FOCAD-AS1 CHD8 RN7SKP69 LINC01258 CNNM4 NAIF1 SLC25A25 KRABD2 TCIM OVAAL CD200 TUBA1A MIR200CHG
PLA2G6 RNU1-88P C15orf40 EPHA2 SLC5A1 ABHD11 GPD1 MZF1 CIRBP CDC42BPA ARIH1 TMEM202-AS1 ENSA GLIS3 SLC25A33 SLC25A10 MIR4647 RNF19B TSTD1 MIR8066 TOP1 MIR4308 ATF3 MYL12A MARCHF6
MIR200C ABL2 XBP1 CHRNA9 MIR3927 EEF2K TUBA1C TRUB1 LIVAR MIR3127 EEF2 KPNB1 FAT1 SMAD1-AS1 DYNC2I2 LINC00332 MIR6769B FOXN2 SERINC5 FNDC3A RNA5SP124 ENO2 PELI2 H3C12 SMAD7
CASC3 SLC29A1 ACYP1 MIR141 SEPSECS-DT H2AC17 TBXAS1 SIAH2-AS1 BCR SLC35G6 SBK3 LINC01909 SEPSECS SIAH2 IKZF4 APOBEC4 ZBTB4 STBD1 MIR4290HG HISLA POLR2A SNORD37 H2BC17 CHASERR BMF-AS1
CHKA C2CD5 PPP6R1 MGAT4A MFHAS1 SETD5 C1orf220 HOPX GOLGA7B-DT ANXA1 RNU6-1138P TTC39C MAFG TFAP2A-AS1 HJV GALE RN7SKP299 LURAP1L TRAF3IP2-AS1 RNU4-50P REV3L RNF222 MILIP RN7SKP96 RN7SL502P
LINC00523 DUSP16 MLH3 IPPK SGPP2 LGALS8 LLGL2 MINDY1 PRUNE1 HIPK2 KLF11 RAMAC TSSK4 HOMER2 SH3BGRL2 PHLDA3 PRRC2B GOLGA7B CEP41 RAPGEF1 ZNF395 RCBTB2 MIR6843 ATP9A THUMPD3-AS1
WBP11 CSNK1G3 C12orf60 MIR4716 WHAMM H2AC6 C3orf52 BORCS6 H2BC4 LETM2 SNORD95 SNORD96A MIR6803 LOXL1 CDK13 RNU6-682P LINC01765 LINC01711 DYRK3 RAB33B SLC38A8 MANBAL TMIGD1 KRT13 TTYH2
C9orf78 EPN2-AS1 AMER3 LDB1 KIF3C POLR3GL ACTR3 RPL9 MIR4486 DNAJC18 LNX1 LYPLA2 LIAS SPTSSA IKBKE G6PC1 EIF2A DVL2 ZNF143 ANKRD34A RNA5SP148 ERO1B FAM174B RNU6-378P LOXL1-AS1
ARID5B EGLN3 LINC02038 RNF139 C18orf32 LINC00671 TBC1D10A MIR6081 SUOX CBR3-AS1 NSD3 MIR1539 SNAP29 RNA5SP432 SMPDL3A PPL CBY3 RNF139-DT TEAD1 TACC1 PTGFRN COL28A1 RARA CANX SNORA79
RN7SL653P GNA12 FTL MIR6088 CUEDC1 PI4KA PPP1CB MIR5689HG MARCHF10 G3BP1 USP20 CLTC CHMP4A LINC00518 MIR760 FEM1C USF1 HAVCR2 ITK AP5S1 CLN6 HNRNPUL2 PHACTR2-AS1 BCAR3 HNRNPUL2-BSCL2
MEIS1-AS3 EDEM3 SNORD17 MEIS1 ATOX1 RNU6-790P FOXN3-AS1 SCARB1 CAHM QKI MIR1302-4 CSDE1 PHF23 GPD2 RN7SL668P LAMB3 FLNB C9orf72 EIF2D C8orf58 PRMT5 RBM23 ZC3H6 MBTPS1 PSMB11
HMGA1P4 RN7SL762P PPIF MGAT1 PLEKHB2 DAPK3 PRMT5-AS1 SNHG15 STARD13-IT1 EIF1B-AS1 ZFPL1 EIF1B LINC01625 MAP4K4 CDCA5 ZC3H11A WDR6 SNORD58C GJA3 SLC45A4 RNA5SP69 SCARNA12 CFAP141 AHCYL1 TTC9C
LINC01805 ASAP1 CLU CCNT2-AS1 ARID3A RBM39 BCL7B CCNT2 RNU6-756P RNU2-61P RHOD STX16 HEATR5A SND1-IT1 DPP9 FAM120AOS SERP1 SLAIN2 RANBP3 MAP7 STX16-NPEPL1 SKIC3 LMNTD1 ARSK MPDU1
JMJD6 ARRDC4 MCL1 METTL23 PRKCE LINC02251 SELENOT LAP3 COL27A1 MIR5689 PCBP2 CIRBP-AS1 TMEM200A MLEC PCYT2 PRELID3B ZSCAN21 UCN3 PHACTR2 SAMD3 MYMX FAM120A CPA1 HR CHGB
SRD5A1 KCNB2 NSUN2 SNORA9 ARF4-AS1 COQ10B CASC17 SLC25A34-AS1 RN7SL445P RNA5SP453 MEIS2 MSMO1 AHI1-DT PBXIP1 AHI1 IER5 FBXW7-AS1 TIPARP-AS1 MTSS1 RNU1-55P APTX DNAJA1 ABLIM1 ZBED6 RLN3
FFAR2 GCN1 NHERF1 GOT1 ASXL1 SNORD58A MIR3615 ARF4 GABARAP MIR324 HSPA2 SLC35B2 USP36 RGS16 AP1AR DIAPH1 TAF13 CRY2 RAB5B MTMR12 GGPS1 SNORD58B NFIL3 PCNP CSRP1
PHF21A PSMD6-AS2 FABP7 TMBIM1 GPS2 DAZAP1 SGMS1-AS1 TIPARP SMIM14 RNU2-52P DRAIC ERAP1 WNK1 ZNF524 LINC00578 RN7SL815P IER2 MMD STX10 MIR4686 GLCE DEDD RNU6-287P ZFAND5 SGMS1
UTP3 TBC1D22A SURF6 CCAR2 UBAC2-AS1 UBAC2 ANKRD11 WBP1L RPL17-C18orf32 SRBD1 RNU7-20P MIR612 SIVA1 RPL17 RN7SKP178 ATP5F1D SPG7 LINC01998 SBK2 STAM-DT STAM ADSS1 RAP2B RAB6A STARD13-AS
PMEL RGS4 SRP9 RPLP1 IBA57 COTL1 MIR619 FIZ1 ARID4B IBA57-DT PIP4P1 MIR1275 SPART-AS1 S100A11 PANDAR MAK16 RNU1-2 KLF3-AS1 CDKN1A RNU7-26P LGALS8-AS1 MIR6802 RGS17 TBC1D14 MDP1
EMC2 ETS2 GTF3C4 ADRB2 RTRAF MIR4714 FBXL14 RACK1 LRIG3 PLEKHF2 MGME1 REEP4 HSPB1 SORL1 MAP3K1 DDX31 PTPRJ RNU6-501P KISS1R SNX5 SYNE2 CFLAR ZNF865 LINC01014 UBA1
LINC00423 MIR670 BAG3 CLIP1-AS1 SECISBP2 TH JOSD1 PIGV CMBL LRRTM2 TULP4 MIR3918 LINC01813 CD68 MIR3619 SREBF1 PNPLA8 DNAJB9 ZBTB17 KLF3 THAP5 SHISAL2B SESN2 SYNJ2 MIR550A1
LINC02069 SRP54 LEMD1-AS1 PGCKA1 SRP54-AS1 ZNF706 LINC02028 PPP6R3 MIR378D1 JADE1 TOB2 BPNT2 PITHD1 IFT74 PLAA TTR EML3 NSUN3 RNU6-271P DHFR2 ZBTB6 RC3H2 TXNDC11 ELOA-AS1 SLC17A3
TES EXOC2 DCTPP1 EIF5A HEXIM2 ADD3-AS1 MICAL3 RN7SL138P ARL15 SCML4 MIR1303 TMC1 GADD45B ENTPD1-AS1 MIR320C1 CDKL3 GPATCH3 GPN2 NUDC SPEN SYCE2 PRR13 CCDC106 SESN3 GOLGB1
PTPN11 RNU6-809P UBE2B PNP DNTT SNORA67 HECTD4 DDX47 A3GALT2 TRIM38 HGD ZRANB1 R3HDM4 PHB2 RPL6 NUMA1 SNORD32A SNORD33 SNORD34 SNORD35A RPS11 MIR2278 MIR5695 ROM1 MIR2355
YOD1 EMG1 SOX15 LRTOMT LINC00556 SLC11A2 LINC01798 ERN1 DBI CNNM1 DNAJB2 LINC02240 USP8 TWF1 HS6ST1 MIR6787 C2orf76 LINC00881 COPS4 PRPH2 PITPNM2 H1-0 GTPBP1 LINC01303 ELF3-AS1
STN1 PNRC1 MIR4269 LTN1 PDCD10 TTC7B ANXA9 SEMA5A-AS1 GGA2 RN7SKP9 DLG4 WARS1 BEST4 PYGO2 RN7SL624P JUNB GPR65 TUBA4A BOD1L1 SFN TRMT10C SDK1 C1GALT1 SNORD10 SERPINI1
KCNMA1-AS2 MIR5091 ZFP36L2 ADGRF3 AMBRA1 SLC12A6 CLN5 YWHAQ LUZP6 LINC01126 MED18 NOP10 ADAMTSL4-AS1 IFT54 DDI2 EIF1 EPSTI1 HES7 WDR75 MIR6777 NUTM1 SCARNA16 LINC00608 AP3S2 HERC6
BIRC6 MIR6516 TMPRSS7 COX20
